Disease: dilated cardiomyopathy 1A
Species: Drosophila melanogaster
Database: Alliance of Genome Resources disease annotations
Description: A dilated cardiomyopathy that has material basis in mutation in the LMNA gene on chromosome 1q21.
Identifier: DOID:0110425
Synonyms: CDCD1; CMD1A; dilated cardiomyopathy, LMNA; dilated cardiomyopathy with conduction defect 1; familial dilated cardiomyopathy with conduction defect due to LMNA mutation
Parent terms: is a autosomal dominant disease; is a dilated cardiomyopathy; is a Laminopathies
Evidence codes: IEA electronic annotation

Associated genes (3):
- gpp (grappa): implicated via orthology, IEA based on Dot1l (Mmu)
- Lam (Lamin): implicated via orthology, IEA based on LMNA (Hsa), Lmna (Mmu)
- LamC (Lamin C): implicated, CEC (P{UAS-LamC.G489V}unspecified) PMID:29575479; CEC (P{UAS-LamC.R205W}unspecified) PMID:29575479; CEC (P{UAS-LamC.L74R}unspecified) PMID:36120560; 2 more | implicated via orthology, IEA based on LMNA (Hsa), Lmna (Mmu)
